Organism: Homo sapiens
Source: DGIdb

Targets (22):
- ATP5F1D (ATP synthase F1 subunit delta): TEND, TdgClinicalTrial
- CACNA1S (calcium voltage-gated channel subunit alpha1 S): PharmGKB
- CYP3A4 (cytochrome P450 family 3 subfamily A member 4): PharmGKB
- GABRA1 (gamma-aminobutyric acid type A receptor subunit alpha1): positive modulator; ChEMBL, TTD
- GABRA2 (gamma-aminobutyric acid type A receptor subunit alpha2): positive modulator; ChEMBL
- GABRA3 (gamma-aminobutyric acid type A receptor subunit alpha3): positive modulator; ChEMBL
- GABRA4 (gamma-aminobutyric acid type A receptor subunit alpha4): positive modulator; ChEMBL
- GABRA5 (gamma-aminobutyric acid type A receptor subunit alpha5): positive modulator; ChEMBL
- GABRA6 (gamma-aminobutyric acid type A receptor subunit alpha6): positive modulator; ChEMBL
- GABRB1 (gamma-aminobutyric acid type A receptor subunit beta1): positive modulator; ChEMBL
- GABRB2 (gamma-aminobutyric acid type A receptor subunit beta2): positive modulator; ChEMBL
- GABRB3 (gamma-aminobutyric acid type A receptor subunit beta3): positive modulator; ChEMBL
- GABRD (gamma-aminobutyric acid type A receptor subunit delta): positive modulator; ChEMBL
- GABRE (gamma-aminobutyric acid type A receptor subunit epsilon): positive modulator; ChEMBL
- GABRG1 (gamma-aminobutyric acid type A receptor subunit gamma1): positive modulator; ChEMBL
- GABRG2 (gamma-aminobutyric acid type A receptor subunit gamma2): positive modulator; ChEMBL
- GABRG3 (gamma-aminobutyric acid type A receptor subunit gamma3): positive modulator; ChEMBL
- GABRP (gamma-aminobutyric acid type A receptor subunit pi): positive modulator; ChEMBL
- GABRQ (gamma-aminobutyric acid type A receptor subunit theta): positive modulator; ChEMBL
- GLRA1 (glycine receptor alpha 1): agonist; ChEMBL
- GLRB (glycine receptor beta): agonist; ChEMBL
- RYR1 (ryanodine receptor 1): PharmGKB

Compound: METHOXYFLURANE
